Gene set: SARS
Species: Homo sapiens
Database: Enrichr library Rare Diseases GeneRIF Gene Lists
Set type: genes associated with a disease
Resource: https://www.ncbi.nlm.nih.gov/gene/about-generif

Genes (125):
- ACE (angiotensin I converting enzyme)
- ACE2 (angiotensin converting enzyme 2)
- ADAM17 (ADAM metallopeptidase domain 17)
- AHSG (alpha 2-HS glycoprotein)
- ANXA2 (annexin A2)
- APOBEC3G (apolipoprotein B mRNA editing enzyme catalytic subunit 3G)
- ATF6 (activating transcription factor 6)
- BCL2L1 (BCL2 like 1)
- BDKRB1 (bradykinin receptor B1)
- CANX (calnexin)
- CASP3 (caspase 3)
- CASP6 (caspase 6)
- CCL2 (C-C motif chemokine ligand 2)
- CCL5 (C-C motif chemokine ligand 5)
- CCND3 (cyclin D3)
- CD14 (CD14 molecule)
- CD209 (CD209 molecule)
- CD34 (CD34 molecule)
- CFP (complement factor properdin)
- CLEC4G (C-type lectin domain family 4 member G)
- CLEC4M (C-type lectin domain family 4 member M)
- CSF2 (colony stimulating factor 2)
- CTNNB1 (catenin beta 1)
- CTSL (cathepsin L)
- CXCL10 (C-X-C motif chemokine ligand 10)
- CXCL16 (C-X-C motif chemokine ligand 16)
- CXCL5 (C-X-C motif chemokine ligand 5)
- CXCL9 (C-X-C motif chemokine ligand 9)
- DDX1 (DEAD-box helicase 1)
- DDX5 (DEAD-box helicase 5)
- DPP4 (dipeptidyl peptidase 4)
- EEF1A1 (eukaryotic translation elongation factor 1 alpha 1)
- EGR1 (early growth response 1)
- EIF2AK2 (eukaryotic translation initiation factor 2 alpha kinase 2)
- EIF2S1 (eukaryotic translation initiation factor 2 subunit alpha)
- ESM1 (endothelial cell specific molecule 1)
- EZR (ezrin)
- F2 (coagulation factor II, thrombin)
- F5 (coagulation factor V)
- FCER2 (Fc epsilon receptor II)
- FCGR2A (Fc gamma receptor IIa)
- FGL2 (fibrinogen like 2)
- GOT1 (glutamic-oxaloacetic transaminase 1)
- GPT (glutamic--pyruvic transaminase)
- HLA-A (major histocompatibility complex, class I, A)
- HLA-B (major histocompatibility complex, class I, B)
- HLA-C (major histocompatibility complex, class I, C)
- HLA-DQA1 (major histocompatibility complex, class II, DQ alpha 1)
- HLA-DRB1 (major histocompatibility complex, class II, DR beta 1)
- HMOX1 (heme oxygenase 1)
- HOXA9 (homeobox A9)
- HSPB1 (heat shock protein family B (small) member 1)
- ICAM3 (intercellular adhesion molecule 3)
- IFITM1 (interferon induced transmembrane protein 1)
- IFITM3 (interferon induced transmembrane protein 3)
- IFN1@ (interferon, type 1, cluster)
- IFNA1 (interferon alpha 1)
- IFNAR1 (interferon alpha and beta receptor subunit 1)
- IFNB1 (interferon beta 1)
- IFNG (interferon gamma)
- IFTAP (intraflagellar transport associated protein)
- IL10 (interleukin 10)
- IL12B (interleukin 12B)
- IL12RB1 (interleukin 12 receptor subunit beta 1)
- IL17A (interleukin 17A)
- IL1A (interleukin 1 alpha)
- IL1B (interleukin 1 beta)
- IL2 (interleukin 2)
- IL4 (interleukin 4)
- IL6 (interleukin 6)
- IRF3 (interferon regulatory factor 3)
- ISG15 (ISG15 ubiquitin like modifier)
- KLF6 (KLF transcription factor 6)
- KPNA2 (karyopherin subunit alpha 2)
- KPNB1 (karyopherin subunit beta 1)
- MAPK1 (mitogen-activated protein kinase 1)
- MAPK14 (mitogen-activated protein kinase 14)
- MAPK3 (mitogen-activated protein kinase 3)
- MASP2 (MBL associated serine protease 2)
- MBL2 (mannose binding lectin 2)
- MX1 (MX dynamin like GTPase 1)
- NFKB1 (nuclear factor kappa B subunit 1)
- NMI (N-myc and STAT interactor)
- NOS3 (nitric oxide synthase 3)
- NPIPB3 (nuclear pore complex interacting protein family member B3)
- NUDT2 (nudix hydrolase 2)
- OAS1 (2'-5'-oligoadenylate synthetase 1)
- PALS1 (protein associated with LIN7 1, MAGUK p55 family member)
- PF4 (platelet factor 4)
- PHB1 (prohibitin 1)
- PHB2 (prohibitin 2)
- PI4KB (phosphatidylinositol 4-kinase beta)
- PKLR (pyruvate kinase L/R)
- PLA2G2D (phospholipase A2 group IID)
- POU5F1 (POU class 5 homeobox 1)
- PPBP (pro-platelet basic protein)
- PPIA (peptidylprolyl isomerase A)
- PSMC6 (proteasome 26S subunit, ATPase 6)
- RB1 (RB transcriptional corepressor 1)
- RCHY1 (ring finger and CHY zinc finger domain containing 1)
- RELA (RELA proto-oncogene, NF-kB subunit)
- RIGI (RNA sensor RIG-I)
- RUNX1 (RUNX family transcription factor 1)
- SARS1 (seryl-tRNA synthetase 1)
- SERPINE1 (serpin family E member 1)
- SFTPD (surfactant protein D)
- SMAD3 (SMAD family member 3)
- SPI1 (Spi-1 proto-oncogene)
- STAT1 (signal transducer and activator of transcription 1)
- STAT6 (signal transducer and activator of transcription 6)
- STING1 (stimulator of interferon response cGAMP interactor 1)
- TBK1 (TANK binding kinase 1)
- TGFB1 (transforming growth factor beta 1)
- THPO (thrombopoietin)
- TMPRSS11D (transmembrane serine protease 11D)
- TMPRSS2 (transmembrane serine protease 2)
- TNF (tumor necrosis factor)
- TP53 (tumor protein p53)
- TRIM25 (tripartite motif containing 25)
- UBB (ubiquitin B)
- UBE2I (ubiquitin conjugating enzyme E2 I)
- VCP (valosin containing protein)
- VHL (von Hippel-Lindau tumor suppressor)
- WARS2 (tryptophanyl tRNA synthetase 2, mitochondrial)
- ZCRB1 (zinc finger CCHC-type and RNA binding motif containing 1)
